# negative regulation of amyloid-beta clearance (GO:1900222)

Organism: Rattus norvegicus
Source: miEAA, GO Annotations indirect mature

microRNAs (3):
rno-miR-133a-5p, rno-miR-145-5p, rno-miR-9a-5p
